Set: ALDH3B2
Species: Homo sapiens
Database: Harmonizome dataset Pathway Commons Protein-Protein Interactions
Description: aldehyde dehydrogenase 3 family, member B2. This gene encodes a member of the aldehyde dehydrogenase family, a group of isozymes that may play a major role in the detoxification of aldehydes generated by alcohol metabolism and lipid peroxidation. The gene of this particular family member is over 10 kb in length. The expression of these transcripts is restricted to the salivary gland among the human tissues examined. Alternate transcriptional splice variants have been characterized. [provided by RefSeq, Jul 2008] (NCBI Entrez Gene Database, 222)
Link: http://www.ncbi.nlm.nih.gov/gene/222
Set type: interacting protein
Association: protein-protein associations from low-throughput or high-throughput protein-protein interaction data
Measurement: association by data aggregation

Genes (1):
UBC
